Gene set: exostoses
Species: Homo sapiens
Database: Harmonizome dataset HPO Gene-Disease Associations
Description: An exostosis is a benign growth the projects outward from the bone surface. It is cappped by cartilage, and arises from a bone that develops from cartilage. (Human Phenotype Ontology, HP_0100777)
Link: http://compbio.charite.de/hpoweb/showterm?id=HP:0100777
Set type: phenotype
Association: gene-phenotype associations by mapping disease genes to disease phenotypes
Measurement: association by data aggregation

Genes (19):
ACAN, AKT1, ALX4, ATP7A, B3GALT6, CHRNG, COL11A2, COL2A1, EXT1, EXT2, IDH1, IDH2, LMX1B, PHF21A, PTEN, PTPN11, RAD21, SHOX, TRPS1
